Organism: Homo sapiens
Source: Harmonizome dataset GO Biological Process Annotations 2015
Set type: biological process

Genes (3):
- STAT5A (signal transducer and activator of transcription 5A)
- TAL1 (TAL bHLH transcription factor 1, erythroid differentiation factor)
- ZFPM1 (zinc finger protein, FOG family member 1)

Gene set: regulation of mast cell differentiation
Any process that modulates the rate, frequency or extent of mast cell differentiation, the process in which a relatively unspecialized myeloid precursor cell acquires the specialized features of a mast cell. A mast cell is a cell that is found in almost all tissues containing numerous basophilic granules and capable of releasing large amounts of histamine and heparin upon activation. (Gene Ontology, GO_0060375)
Link: http://amigo.geneontology.org/amigo/term/GO:0060375
